HS895T
Homo sapiens, Harmonizome dataset CCLE Cell Line Gene Mutation Profiles

disease: melanoma (skin primary) (Cell Line Ontology, CLO_0004200)

Set type: cell line
Association: gene-cell line associations by mutation of gene in cell line
Measurement: gene mutation by hybrid capture sequencing

Genes (67):
AAK1, ACVR1C, ADAM17, ADAM28, ADGRG4, AKAP12, AKAP6, ALPK2, ALS2, BCL3, BCR, BICRA, BMP4, BRD2, CASP8, CD160, CDH2, CDK11B, CHD1, CLTCL1, COQ8A, CTBP2, CXCL12, EGF, EP300,
EPHA6, FLI1, FN1, GRIA3, GUCY2C, HIF1A, ILK, KLK7, LAMA1, LETM2, MAML3, MAP3K14, MAPKAPK3, MOK, MSH3, NCAM1, NCOA3, NEK3, NPR1, NR1H2, NUP214, PAX5, PDE4DIP, PGR, PRKDC,
RECQL4, RSKR, STK25, STK31, TAOK2, TCF21, TEC, TGFB2, TLK1, TMEM123, TNFAIP3, TP63, TSC2, TTBK1, UBR5, VEGFC, ZFYVE9
